GO term: female sex differentiation
Species: Danio rerio
Database: Gene Ontology annotations
Description: The establishment of the sex of a female organism by physical differentiation.
Identifier: GO:0046660
Parent terms: is a sex differentiation; part of multicellular organism development
Child terms with annotated genes: development of primary female sexual characteristics (8)
Aspect: biological process
Evidence codes: IEA electronic annotation; IGI genetic interaction; IMP mutant phenotype

Genes annotated directly (4):
- cyp19a1a (cytochrome P450 family 19 subfamily A member 1a): acts upstream of or within, IMP PMID:27642754
- u2af2a (U2 small nuclear RNA auxiliary factor 2a): involved in, IEA
- igf3 (insulin-like growth factor 3): acts upstream of or within, IMP PMID:33276384
- rbpms2a (RNA binding protein, mRNA processing factor 2a): acts upstream of or within, IGI with rbpms2b PMID:29975683; IMP PMID:29975683

Further genes annotated to more specific terms (7):
- fshb (follicle stimulating hormone subunit beta)
- pla2g4aa (phospholipase A2, group IVAa (cytosolic, calcium-dependent))
- lhfpl2a (LHFPL tetraspan subfamily member 2a)
- cyp19a1b (cytochrome P450 family 19 subfamily A member 1b)
- lhb (luteinizing hormone subunit beta)
- ythdf2 (YTH N6-methyladenosine RNA binding protein F2)
- brca2 (BRCA2 DNA repair associated)
